# locomotion

Organism: Drosophila melanogaster
Source: Gene Ontology annotations
Aspect: biological process
Evidence codes: IBA biological aspect of ancestor; IEA electronic annotation; IMP mutant phenotype; NAS non-traceable author statement; TAS traceable author statement

Self-propelled movement of a cell or organism from one location to another.

Genes annotated directly (30):
- spin (spinster): involved in, IMP PMID:15998804
- Ube3a (Ubiquitin protein ligase E3A): involved in, IMP PMID:18701717
- Sas-4 (Spindle assembly abnormal 4): involved in, IMP PMID:16814722
- Proc (Proctolin): involved in, IMP PMID:33168737
- TBPH (TAR DNA-binding protein-43 homolog): involved in, IMP PMID:24275199
- nompC (no mechanoreceptor potential C): involved in, IMP PMID:20696376
- atk (artichoke): involved in, IMP PMID:24496014
- Mhc (Myosin heavy chain): involved in, IMP PMID:8887536
- Lrrk (Leucine-rich repeat kinase): involved in, IMP PMID:25316291
- Msp300 (Muscle-specific protein 300 kDa): involved in, IMP PMID:22927463
- Pdfr (Pigment-dispersing factor receptor): involved in, IEA
- Nrx-1 (Neurexin 1): involved in, IMP PMID:19379781
- lap (like-AP180): involved in, IEA
- hiw (highwire): involved in, NAS PMID:12490252
- FoxP (Forkhead box P): involved in, IMP PMID:24747661
- sesB (stress-sensitive B): involved in, IMP PMID:16421301
- sim (single-minded): involved in, TAS PMID:12490252
- Pp1-87B (Protein phosphatase 1 at 87B): involved in, NAS PMID:11715043
- Tbh (Tyramine beta hydroxylase): involved in, IMP PMID:14978721
- mt:ATPase6 (mitochondrial ATPase subunit 6): involved in, IMP PMID:16421301
- Syn1 (Syntrophin-like 1): involved in, IMP PMID:20632467
- fbl (fumble): involved in, IMP PMID:19602483
- Neto (Neuropilin and tolloid-like): involved in, IMP PMID:22499592
- CASK (CASK): involved in, IMP PMID:19379781
- Ca-alpha1D (Ca[2+]-channel protein alpha[[1]] subunit D): involved in, IMP PMID:33168737
- Syn2 (Syntrophin-like 2): involved in, IMP PMID:20632467
- Stacl (Stac-like): involved in, IMP PMID:33168737
- klar (klarsicht): involved in, IMP PMID:22927463
- Bug22 (Basal body up regulated gene 22): involved in, IMP PMID:24414207
- kis (kismet): involved in, IMP PMID:20716578

Genes annotated directly: involved in, IBA (4):
sqh, CG33098, flr, Mlc2

Shown not to apply (1):
- lark (lark): involved in, TAS PMID:12626480

Further genes annotated to more specific terms (104):
ATP6AP2 ball beat-IIIc bif bnl br CCDC151 cdm Cds CG10543 CG30389 CG32100 CG34353 CG3857 CG6330 CG6867 Cka Clic Con cry Ddc dlg1 Dop1R1 dpp drl
Drl-2 dsh esg fz2 Galphaq Glt Gr28b Gycalpha99B Hdc hh Hipk HisCl1 Hmgcr iav l(3)L1231 laza lms lov Lsp2 M6 mask mir-279 mir-317 nan NetB
ninaE Nmdar1 nmo nonA norpA Nup205 orion ort pain Pdf Pen Pkcdelta ple Ptp69D Ptth Pvf2 pyx Rac1 Rac2 rdgA rdgC Rh5 Rh6 RhoL robo2
robo3 santa-maria Sec15 Sema1a Sema1b Sema2a Sema2b Sema5c shep slgA sli stum Sulf1 svp Ten-a Ten-m tim Timp Tl tor TpnC4 TrpA1 unc-5 w Wnt4
Wnt5 wun wun2 yuri

Identifier: GO:0040011
Parent terms: is a biological_process
Child terms with annotated genes: locomotion involved in locomotory behavior (2); taxis (99); flight (10)
